presumptive paraxial mesoderm
Danio rerio, FishEnrichr library Phenotype GeneRIF Predicted zscore

Set type: genes predicted for the term from their co-expression with genes already linked to it

Genes (56):
ajuba, arf1, boc, ccdc80, cdk2, cemip2, col1a1a, col1a1b, col4a5, col4a6, creb3l2, ctnna1, dlx5a, entpd5a, epcam, ephb4b, fgf3, fgfr1a, foxc1b, fzd7a, fzd7b, gli2b, gpc4, hapln1a, id1,
ihhb, lamb1a, mmp14a, myh9a, ncaph, net1, nog1, pard6gb, pcdh18b, plod1a, rasl11b, ror2, sae1, sdc2, sec31a, selenoh, sema3d, serpinh1b, shhb, smarca4a, smo, sparc, ssrp1a, sulf1, tp63,
vangl2, wls, wnt5b, yap1, ybx1, znf503
